Organism: Homo sapiens
Source: miEAA, miRBase Seed family mature

microRNAs (1):
- hsa-miR-181d-3p

microRNA set: CACCGGG
